Organism: Sus scrofa
Source: Gene Ontology annotations
Aspect: molecular function
Evidence codes: IBA biological aspect of ancestor

Genes annotated directly (1):
- MRAP (melanocortin 2 receptor accessory protein): enables, IBA

GO term: corticotropin hormone receptor binding
Binding to a corticotropin hormone receptor.
Identifier: GO:0031780
Synonyms: ACTH receptor binding; adrenocorticotropin hormone receptor binding; adrenocorticotropin receptor binding; corticotropin receptor binding
Parent terms: is a melanocortin receptor binding
